Organism: Saccharomyces cerevisiae S288C
Source: Saccharomyces Genome Database phenotype annotations

Genes whose perturbation gives this phenotype (1):
- AGC1 (citrin): null, classical genetics PMID:14622413

Phenotype: respiratory growth: decreased rate (sodium pyruvate)
Parent terms: is a respiratory growth: decreased rate
